ribosome biogenesis
Escherichia coli K-12, Gene Ontology annotations

A cellular process that results in the biosynthesis of constituent macromolecules, assembly, and arrangement of constituent parts of ribosome subunits; includes transport to the sites of protein synthesis.

Identifier: GO:0042254
Synonyms: ribosome biogenesis and assembly
Parent terms: is a ribonucleoprotein complex biogenesis
Child terms with annotated genes: rRNA processing (46); ribosome assembly (52); ribosomal large subunit biogenesis (32); ribosomal small subunit biogenesis (26)
Aspect: biological process
Evidence codes: IBA biological aspect of ancestor; IDA direct assay; IEA electronic annotation; IMP mutant phenotype

Genes annotated directly (6):
- yceD (DUF177 domain-containing protein YceD): involved in, IMP PMID:27574185
- ybeY (endoribonuclease YbeY): involved in, IMP PMID:20807199; IEA
- rimJ (ribosomal-protein-S5-alanine N-acetyltransferase): acts upstream of or within, IMP PMID:18466225
- rbfA (30S ribosome binding factor): involved in, IBA
- yajL (protein/nucleic acid deglycase 3): involved in, IMP PMID:20889753
- yqgF (ribonuclease H-like domain-containing nuclease): involved in, IDA PMID:25545592; IEA

Genes annotated directly: involved in, IEA (4):
rpsE rhlE bipA obgE

Further genes annotated to more specific terms (86):
- dbpA (ATP-dependent RNA helicase DbpA)
- deaD (ATP-dependent RNA helicase DeaD)
- der (50S ribosomal subunit stability factor)
- era (30S ribosomal subunit maturation GTPase Era)
- lepA (30S ribosomal subunit biogenesis factor LepA)
- RdsA
- rimM (ribosome maturation factor RimM)
- rimP (ribosome maturation factor RimP)
- rlhA (23S rRNA 5-hydroxycytidine C2501 synthase)
- rlmA (23S rRNA m(1)G745 methyltransferase)
- rlmB (23S rRNA 2'-O-ribose G2251 methyltransferase)
- rlmC (23S rRNA m(5)U747 methyltransferase)
- rlmD (23S rRNA m(5)U1939 methyltransferase)
- rlmE (23S rRNA 2'-O-ribose U2552 methyltransferase)
- rlmF (23S rRNA m(6)A1618 methyltransferase)
- rlmG (23S rRNA m(2)G1835 methyltransferase)
- rlmH (23S rRNA m(3)psi1915 methyltransferase)
- rlmI (23S rRNA m(5)C1962 methyltransferase)
- rlmJ (23S rRNA m(6)A2030 methyltransferase)
- rlmL (fused 23S rRNA m(2)G2445 methyltransferase and 23S rRNA m(7)G2069 methyltransferase)
- rlmM (23S rRNA 2'-O-ribose C2498 methyltransferase)
- rlmN (23S rRNA m(2)A2503 methyltransferase/tRNA m(2)A37 methyltransferase)
- rluA (23S rRNA pseudouridine(746) and tRNA pseudouridine(32) synthase)
- rluB (23S rRNA pseudouridine(2605) synthase)
- rluC (23S rRNA pseudouridine(955/2504/2580) synthase)
- rluD (23S rRNA pseudouridine(1911/1915/1917) synthase)
- rluE (23S rRNA pseudouridine(2457) synthase)
- rluF (23S rRNA pseudouridine(2604) and tRNA(Tyr) pseudouridine(35) synthase)
- rnc (RNase III)
- rne (ribonuclease E)
- rng (RNase G)
- rnm (RNase AM)
- rnt (ribonuclease T)
- rph (truncated RNase PH)
- rplA (50S ribosomal subunit protein L1)
- rplB (50S ribosomal subunit protein L2)
- rplC (50S ribosomal subunit protein L3)
- rplD (50S ribosomal subunit protein L4)
- rplE (50S ribosomal subunit protein L5)
- rplF (50S ribosomal subunit protein L6)
- rplK (50S ribosomal subunit protein L11)
- rplP (50S ribosomal subunit protein L16)
- rplQ (50S ribosomal subunit protein L17)
- rplS (50S ribosomal subunit protein L19)
- rplT (50S ribosomal subunit protein L20)
- rplV (50S ribosomal subunit protein L22)
- rplW (50S ribosomal subunit protein L23)
- rplX (50S ribosomal subunit protein L24)
- rplY (50S ribosomal subunit protein L25)
- rpmA (50S ribosomal subunit protein L27)
- rpmB (50S ribosomal subunit protein L28)
- rpmC (50S ribosomal subunit protein L29)
- rpmD (50S ribosomal subunit protein L30)
- rpmF (50S ribosomal subunit protein L32)
- rpmG (50S ribosomal subunit protein L33)
- rpsA (30S ribosomal subunit protein S1)
- rpsB (30S ribosomal subunit protein S2)
- rpsC (30S ribosomal subunit protein S3)
- rpsD (30S ribosomal subunit protein S4)
- rpsG (30S ribosomal subunit protein S7)
- rpsH (30S ribosomal subunit protein S8)
- rpsN (30S ribosomal subunit protein S14)
- rpsO (30S ribosomal subunit protein S15)
- rpsP (30S ribosomal subunit protein S16)
- rpsQ (30S ribosomal subunit protein S17)
- rpsT (30S ribosomal subunit protein S20)
- rpsU (30S ribosomal subunit protein S21)
- rsfS (ribosomal silencing factor RsfS)
- rsgA (ribosome small subunit-dependent GTPase A)
- rsmA (16S rRNA (A(1518)/A(1519))-N(6)-dimethyltransferase)
- rsmB (16S rRNA m(5)C967 methyltransferase)
- rsmC (16S rRNA m(2)G1207 methyltransferase)
- rsmD (16S rRNA m(2)G966 methyltransferase)
- rsmE (16S rRNA m(3)U1498 methyltransferase)
- rsmF (16S rRNA m(5)C1407 methyltransferase)
- rsmG (16S rRNA m(7)G527 methyltransferase)
- rsmH (16S rRNA m(4)C1402 methyltransferase)
- rsmI (16S rRNA 2'-O-ribose C1402 methyltransferase)
- rsmJ (16S rRNA m(2)G1516 methyltransferase)
- rsuA (16S rRNA pseudouridine(516) synthase)
- srmB (ATP-dependent RNA helicase SrmB)
- tmcA (tRNA(Met) cytidine acetyltransferase)
- truC (tRNA pseudouridine(65) synthase)
- yggL (putative ribosome assembly factor YggL)
- yhbY (ribosome assembly factor YhbY)
- yjgA (putative ribosome biogenesis factor YjgA)
